PD230921
Homo sapiens, Probes & Drugs

Targets (5):
- ALDH1A1 (aldehyde dehydrogenase 1 family member A1): biochemical pActivity 7.0
- MAPT (microtubule associated protein tau): biochemical pActivity 5.1
- KMT2A (lysine methyltransferase 2A): biochemical pActivity 5.0
- POLB (DNA polymerase beta): biochemical pActivity 4.05
- MEN1 (menin 1): biochemical pActivity 5.0
